calcium ion regulated lysosome exocytosis
Danio rerio, Gene Ontology annotations

The process of secretion by a cell that results in the release of intracellular molecules contained within a lysosome by fusion of the vesicle with the plasma membrane of a cell, induced by a rise in cytosolic calcium-ion levels.

Identifier: GO:1990927
Parent terms: is a calcium-ion regulated exocytosis
Aspect: biological process
Evidence codes: IEA electronic annotation

Genes annotated directly (2):
- syt7a (synaptotagmin VIIa): involved in, IEA
- syt7b (synaptotagmin VIIb): involved in, IEA
